muscle cell of abdominal 7 ventral longitudinal muscle 2
Drosophila melanogaster, Alliance of Genome Resources curated wild-type expression

Any muscle cell (FBbt:00005074) that is part of some abdominal 7 ventral longitudinal muscle 2 (FBbt:00058740).

Identifier: FBbt:00000938
Synonyms: A7 VL2 cell
Parent terms: is a muscle cell of A1-7 ventral longitudinal muscle 2; is a abdominal 7 ventral longitudinal muscle cell; part of abdominal 7 ventral longitudinal muscle 2

Genes expressed here (1):
- mtSSB (mitochondrial single stranded DNA-binding protein): (larval stage, immunohistochemistry) PMID:1460464
